Gene list: CRH Secretion Regulation
Species: Homo sapiens
Database: Enrichr library Elsevier Pathway Collection
Set type: genes taking part in a curated pathway
Resource: http://www.transgene.ru/disease-pathways/

Genes (24):
ADCYAP1 ADCYAP1R1 ADRA1B CREB1 CRH GABRA1 GNA15 GNAQ GNAS GRIK1 GRIN1 HTR4 ITPR1 KCNJ10 MAP2K1 MAP2K2 MAPK1 MAPK3 MAPKAPK2 OPRD1 PLCB1 RAF1 RASGRF1 RASGRP1
